# central plaque of mitotic spindle pole body

Organism: Candida parapsilosis CDC317
Source: Gene Ontology annotations
Aspect: cellular component
Evidence codes: IEA electronic annotation

One of three laminate structures that form the mitotic spindle pole body; the inner plaque is on the nuclear face of the spindle pole body.

Genes annotated directly (1):
- CMD1 (calmodulin): located in, IEA

Identifier: GO:0061493
Parent terms: is a central plaque of spindle pole body; part of mitotic spindle pole body
